Midnasal stenosis
Homo sapiens, DisGeNET, all sources

UMLS: C1840238
Class: Finding

Score 0.1 to 0.3 (16):
- FGF8 (fibroblast growth factor 8)
- FGFR1 (fibroblast growth factor receptor 1)
- GAS1 (growth arrest specific 1)
- GLI2 (GLI family zinc finger 2)
- NODAL (nodal growth differentiation factor)
- PTCH1 (patched 1)
- SHH (sonic hedgehog signaling molecule)
- SIX3 (SIX homeobox 3)
- CRIPTO (cripto, EGF-CFC family member)
- TGIF1 (TGFB induced factor homeobox 1)
- ZIC2 (Zic family zinc finger 2)
- FOXH1 (forkhead box H1)
- DLL1 (delta like canonical Notch ligand 1)
- CDON (cell adhesion associated, oncogene regulated)
- SUFU (SUFU negative regulator of hedgehog signaling)
- DISP1 (dispatched RND transporter family member 1)
